Organism: Homo sapiens
Source: DSigDB
Evidence: PubChem bioassay activity

Targets (17):
- ADAM17 (ADAM metallopeptidase domain 17)
- PTGER2 (prostaglandin E receptor 2)
- FASN (fatty acid synthase)
- EHMT2 (euchromatic histone lysine methyltransferase 2): Potency 15.8489 uM
- NFE2L2 (NFE2 like bZIP transcription factor 2): Potency 27.306 uM
- PLK1 (polo like kinase 1): Potency 26.6795 uM
- CYP2D6 (cytochrome P450 family 2 subfamily D member 6 (gene/pseudogene)): Potency 0.0126 uM
- MDM4 (MDM4 regulator of p53)
- CYP2C19 (cytochrome P450 family 2 subfamily C member 19): Potency 3.9811 uM
- RXRA (retinoid X receptor alpha): Potency 0.7079 uM
- USP1 (ubiquitin specific peptidase 1): Potency 31.6228 uM
- DNMT1 (DNA methyltransferase 1)
- POLI (DNA polymerase iota): Potency 31.6228 uM
- MDM2 (MDM2 proto-oncogene)
- CFTR (CF transmembrane conductance regulator)
- GMNN (geminin DNA replication inhibitor): Potency 11.2202 uM
- NFKB1 (nuclear factor kappa B subunit 1): Potency 10.0 uM

Compound: TTNPB
